TBC1D14 (Homo sapiens): relations recorded in MSigDB transcription factor motif sets

TBC1D14 has its expression controlled by CUX1; MAZ; SOX9; YY1; ZEB1.